increased diameter of humerus
Mus musculus, Mouse Genome Informatics, Mammalian Phenotype annotations of single-gene genotypes

increased width of the cross-sectional distance that extends from one lateral edge of the humerus, through its center and to the opposite lateral edge

Identifier: MP:0008160
Synonyms: increased outer diameter of humerus; increased periosteal diameter of humerus; thick humerus
Parent terms: is a abnormal humerus morphology; is a increased diameter of long bones

Genes whose perturbation gives this phenotype (7):
- Col2a1 (collagen, type II, alpha 1): Col2a1<mc13>/Col2a1<mc13> PMID:25541700
- Fgf9 (fibroblast growth factor 9): Fgf9<Eks>/Fgf9<Eks> PMID:12140681
- Gli3 (GLI-Kruppel family member GLI3): Gli3<Xt-J>/Gli3<Xt-J> PMID:9006072
- Hspg2 (perlecan (heparan sulfate proteoglycan 2)): Hspg2<tm1Rdgr>/Hspg2<tm1Rdgr> PMID:17213231
- Nbr1 (NBR1, autophagy cargo receptor): Nbr1<tm1Whca>/Nbr1<tm1Whca> PMID:20616007
- Pkdcc (protein kinase domain containing, cytoplasmic): Pkdcc<tm1.1Mask>/Pkdcc<tm1.1Mask> PMID:19465597
- Tent5a (terminal nucleotidyltransferase 5A): Tent5a<m1Mhda>/Tent5a<m1Mhda> PMID:26803617
